GO term: phosphodiesterase decapping endonuclease activity
Species: Macaca mulatta
Database: Gene Ontology annotations
Description: Catalysis of the removal of the cap from an unmethylated 5'-end capped RNA resulting in the release of the entire cap structure (GpppN) and a 5' monophosphorylated RNA.
Identifier: GO:1990174
Parent terms: is a RNA endonuclease activity producing 5'-phosphomonoesters, hydrolytic mechanism
Aspect: molecular function
Evidence codes: IBA biological aspect of ancestor; IEA electronic annotation

Genes annotated directly (2):
- NUDT16 (nudix hydrolase 16): enables, IBA
- NUDT12 (nudix hydrolase 12): enables, IEA
